# GOBP_POSITIVE_REGULATION_OF_LONG_TERM_SYNAPTIC_DEPRESSION

Organism: Homo sapiens
Source: MSigDB 2026.2.Hs, GO biological process

positive regulation of long-term synaptic depression

Members (8):
- APP (amyloid beta precursor protein)
- CBLN1 (cerebellin 1 precursor)
- ADCY8 (adenylate cyclase 8)
- LILRB2 (leukocyte immunoglobulin like receptor B2)
- IQSEC2 (IQ motif and Sec7 domain ArfGEF 2)
- STAU2 (staufen double-stranded RNA binding protein 2)
- KCNB1 (potassium voltage-gated channel subfamily B member 1)
- GRID2 (glutamate ionotropic receptor delta type subunit 2)

Exact source: GO:1900454
